# adenine/guanine mispair binding (GO:0035485)

Organism: Homo sapiens
Source: miEAA, GO Annotations indirect mature

microRNAs (5):
- hsa-miR-4518
- hsa-miR-3664-3p
- hsa-miR-1266-5p
- hsa-miR-4320
- hsa-miR-4637
